# Dancing eyes-dancing feet syndrome

Organism: Homo sapiens
Source: Enrichr library Rare Diseases GeneRIF Gene Lists
Set type: genes associated with a disease
Resource: https://www.ncbi.nlm.nih.gov/gene/about-generif

Genes (11):
CCL21 GABRB2 CXCR3 CCL22 CXCL9 TNFSF13B CXCL10 CCL17 CXCL13 TNFSF13 CXCL11
